CD95 death-inducing signaling complex
Homo sapiens, miEAA, miRPathDB GO Cellular component mature

microRNAs (2):
hsa-miR-34a-5p, hsa-miR-146a-5p
